Organism: Xenopus tropicalis
Source: Alliance of Genome Resources disease annotations
Evidence codes: IEA electronic annotation

Associated genes (2):
- erbb4 (erb-b2 receptor tyrosine kinase 4): marker via orthology, IEA based on Erbb4 (Rno)
- tnf (tumor necrosis factor): marker via orthology, IEA based on Tnf (Rno)

Disease: radiculopathy
A peripheral nervous system disease that is characterized by the pinching of a nerve root in the spine and has symptoms of pain, weakness, numbness and tingling.
Identifier: DOID:4306
Synonyms: cervical radiculopathies; Cervical Radiculopathy; Nerve Root Avulsion; nerve root avulsions; Nerve Root Compression; Nerve Root Compressions
Parent terms: is a peripheral nervous system disease
